Organism: Homo sapiens
Source: Harmonizome dataset DisGeNET Gene-Disease Associations
Set type: disease
Association: gene-disease associations curated from genetic association studies
Measurement: genetic association by data aggregation from genome-wide association and other genetic association studies

Genes (10):
- ATP7A (ATPase copper transporting alpha)
- BPTF (bromodomain PHD finger transcription factor)
- FN1 (fibronectin 1)
- TBX3 (T-box transcription factor 3)
- AKT1 (AKT serine/threonine kinase 1)
- DYM (dymeclin)
- COL2A1 (collagen type II alpha 1 chain)
- LMBR1 (limb development membrane protein 1)
- PTEN (phosphatase and tensin homolog)
- PSMD12 (proteasome 26S subunit, non-ATPase 12)

Gene list: Abnormality Of The Wrist
Abnormality of the wrist, the structure connecting the hand and the forearm. (Human Phenotype Ontology, HP_0003019)
Link: https://www.disgenet.org/browser/0/1/0/C4021744
